Organism: Homo sapiens
Source: miEAA, NPInter precursor

microRNAs (1):
- hsa-mir-320a

microRNA set: FoxM1
